Organism: Schizosaccharomyces pombe
Source: PomBase single-locus phenotype annotations

Genes whose perturbation gives this phenotype (1):
- spn2 (septin spn2): spn2-4Q (unknown, Not assayed or wild type, microscopy) PMID:20123972

Phenotype: prospore formation with septin ring dissociated from prospore membrane
A cellular process phenotype in which the septin ring does not associate with the prospore membrane during prospore membrane formation and closure. Normally, the septin ring forms in close association with the assembling prospore membrane.
Identifier: FYPO:0006778
Synonyms: forespore formation with septin ring dissociated from forespore membrane; forespore formation with septin ring dissociated from FSM; prospore septin ring dissociated from prospore membrane; septin ring separated from FSM
Parent terms: is a abnormal prospore formation
